striated muscle thin filament
Xenopus tropicalis, Gene Ontology annotations

Filaments formed of actin and associated proteins; attached to Z discs at either end of sarcomeres in myofibrils.

Identifier: GO:0005865
Parent terms: is a myofilament; part of actin cytoskeleton; part of sarcomere
Child terms with annotated genes: troponin complex (8)
Aspect: cellular component
Evidence codes: IBA biological aspect of ancestor

Genes annotated directly: is active in, IBA (6):
- acta1 (actin, alpha 1, skeletal muscle)
- lmod2 (leiomodin 2)
- lmod3 (leiomodin 3)
- snx25 (sorting nexin 25)
- tmod2 (tropomodulin 2)
- tmod3 (tropomodulin 3)

Further genes annotated to more specific terms (8):
tnnc1, tnni1, tnni1.2, tnni2, tnni3, tnnt1, tnnt2, tnnt3
